# blood (part 2 of 3)

Organism: Sus scrofa
Source: TISSUES (Jensen lab), experiments channel; confidence from 1 to 5
Aspect: BrendaTissueOBO

1: The fluid that circulates in the heart, arteries, capillaries, and veins of a vertebrate animal carrying nourishment and oxygen to and bringing away waste products from all parts of the body. 2: A comparable fluid of an invertebrate.

Genes annotated directly: confidence 0, Array, continued:
TMEM145, TMEM151A, TMEM151B, TMEM158, TMEM168, TMEM170B, TMEM176A, TMEM177, TMEM183A, TMEM184C, TMEM198, TMEM213, TMEM234, TMEM239, TMEM25, TMEM255B, TMEM266, TMEM273, TMEM40, TMEM42, TMEM45B, TMEM47, TMEM52, TMEM62, TMEM65,
TMEM86B, TMLHE, TMTC4, TNC, TNFRSF12A, TNFRSF19, TNFRSF4, TNFSF11, TNNT2, TNS2, TOE1, TOMM20, TOMM20L, TOMM40, TOMM7, TOPORS, TOR1AIP2, TP53BP2, TP53I13, TPBG, TPM4, TPMT, TPRG1L, TRABD, TRAF2,
TRAF3IP2, TRAF4, TRAIP, TRAPPC11, TRAPPC12, TRAPPC13, TRAPPC2B, TRDN, TREX2, TRIAP1, TRIB3, TRIM10, TRIM15, TRIM32, TRIM62, TRIM72, TRIM9, TRIO, TRIP11, TRIT1, TRMT1L, TRMT2B, TRMT9B, TRMU, TRNAU1AP,
TRNT1, TRPC1, TRPC3, TRPM6, TRPV2, TRPV5, TRUB1, TSC22D4, TSEN2, TSEN34, TSLIG3C, TSNAX, TSPAN13, TSPAN2, TSPAN5, TSPAN7, TSPAN9, TSPO2, TSR2, TSR3, TSSK3, TSTD3, TTBK2, TTC24, TTC27,
TTC38, TTC39A, TTC39B, TTC4, TTC9, TTC9B, TTF1, TTK, TTLL3, TTLL4, TTR, TTYH1, TUB, TUBA8, TUBB2B, TUBGCP5, TUBGCP6, TUFM, TUFT1, TUSC1, TUSC3, TXNDC17, TXNRD3, UAP1, UBA5,
UBAC2, UBE2B, UBE2G2, UBE2J2, UBE2QL1, UBE2T, UBE2V1, UBE3A, UBIAD1, UBOX5, UBR3, UBR7, UBTD1, UBXN2A, UBXN8, UCP3, UFC1, UFM1, UFSP2, ULK3, UNC45A, UNC50, UNC80, UNCX, UNG,
UNKL, UPB1, UPK2, UPK3BL2, UPTI, UQCRFS1, URGCP, URM1, USP2, USP28, USP35, USP47, USP5, UTF1, UTP18, UTP20, UTP3, UTP6, UTS2, VANGL2, VASH2, VAV2, VENTX, VEZT, VGLL3,
VGLL4, VIL1, VILL, VIPAS39, VIPR1, VIPR2, VKORC1L1, VMA22, VPREB1, VPS16, VPS18, VPS37B, VPS37D, VPS8, VRK2, VRK3, VSIG10L, VSIG4, VSTM2A, VSTM2B, VSTM2L, VSTM4, VTI1B, VWA1, VWA2,
VWA7, VWF, VXN, WAP, WASHC1, WBP2, WDHD1, WDR19, WDR24, WDR3, WDR31, WDR33, WDR35, WDR38, WDR46, WDR6, WDR77, WDR81, WDR87, WDR91, WDR97, WFDC3, WFDC5, WHRN, WNK2,
WNT1, WNT2B, WNT4, WNT5B, WNT7A, WNT9B, WRAP53, WRAP73, WRN, WRNIP1, WWC1, WWTR1, XBP1, XIRP2, XKR4, XKR8, XKRX, XPA, XRCC1, XRCC3, XRCC5, XRCC6, XRRA1, XYLB, XYLT2,
YBX2, YDJC, YEATS4, YKT6, ZAN, ZBTB1, ZBTB10, ZBTB16, ZBTB18, ZBTB24, ZBTB26, ZBTB35, ZBTB48, ZC3H12C, ZC3H3, ZC3HC1, ZCCHC17, ZCCHC18, ZCCHC4, ZCCHC8, ZDHHC23, ZDHHC8, ZFAND2A, ZFAT, ZFP1,
ZFP28, ZFP30, ZFP92, ZFPM2, ZFYVE9, ZIC3, ZKSCAN4, ZKSCAN8, ZMAT3, ZMAT5, ZMPSTE24, ZMYM5, ZNF134, ZNF146, ZNF175, ZNF182, ZNF184, ZNF2, ZNF202, ZNF213, ZNF23, ZNF239, ZNF250, ZNF26, ZNF268,
ZNF274, ZNF276, ZNF277, ZNF283, ZNF287, ZNF34, ZNF346, ZNF354B, ZNF365, ZNF366, ZNF395, ZNF423, ZNF436, ZNF438, ZNF449, ZNF45, ZNF451, ZNF467, ZNF48, ZNF512, ZNF518A, ZNF518B, ZNF536, ZNF541, ZNF572,
ZNF575, ZNF582, ZNF606, ZNF613, ZNF622, ZNF624, ZNF629, ZNF646, ZNF655, ZNF668, ZNF671, ZNF684, ZNF687, ZNF697, ZNF7, ZNF711, ZNF76, ZNF770, ZNF777, ZNF787, ZNF789, ZNF79, ZNF81, ZNF830, ZNF839,
ZPR1, ZRANB3, ZSCAN12, ZSCAN20, ZSCAN26, ZSWIM1, ZSWIM3, ZSWIM5, ZSWIM9, ZUP1, ZW10, ZWILCH

Genes annotated directly: confidence 1, Array (4068):
A0A287ANG8_PIG, A0A287ATV8_PIG, A0A287AW63_PIG, A0A287AZS3_PIG, A0A287B4H3_PIG, A0A287B5Q2_PIG, A0A287B6P1_PIG, A0A287BQ00_PIG, A0A287BS73_PIG, A0A5G2QBT0_PIG, A0A5G2QDW9_PIG, A0A5G2QE41_PIG, A0A5G2QED1_PIG, A0A5G2QK97_PIG, A0A5G2QKY7_PIG, A0A5G2RBJ3_PIG, A2M, AAAS, AAGAB, AAK1, AAMP, AAR2, AARS1, AASDH, AATF,
ABCA7, ABCB10, ABCB8, ABCB9, ABCC1, ABCC10, ABCF1, ABCF2, ABCF3, ABCG1, ABCG5, ABHD12, ABHD13, ABHD5, ABHD6, ABITRAM, ABRACL, ABRAXAS2, ABTB1, ACADL, ACADS, ACADSB, ACADVL, ACAP1, ACBD3,
ACER2, ACER3, ACIN1, ACLY, ACO1, ACOT8, ACOT9, ACOX1, ACOX3, ACP1, ACP2, ACP6, ACSF2, ACSL3, ACSS1, ACSS3, ACTA2, ACTC1, ACTL6A, ACTR1B, ACTR3B, ACTR8, ACVR1B, ACVR2B, ACVRL1,
ACY1, ADAM10, ADAM15, ADAM8, ADAM9, ADAMTS10, ADAMTS13, ADAMTSL4, ADAP1, ADAP2, ADCK5, ADCY1, ADCY9, ADCYAP1R1, ADD1, ADD2, ADGB, ADGRE4, ADGRL1, ADGRL2, ADH5, ADIPOR2, ADNP2, ADO, ADORA2A,
ADPGK, ADSL, AEBP2, AFF2, AFF4, AFG1L, AFG2A, AGA, AGER, AGK, AGL, AGO1, AGO2, AGPAT2, AGPAT3, AGPAT4, AGPAT5, AGPS, AGTPBP1, AGTRAP, AHCTF1, AHCY, AHI1, AHNAK, AHNAK2,
AHSP, AIF1, AIFM2, AK2, AKAP10, AKAP11, AKAP17B, AKAP7, AKIRIN1, AKIRIN2, AKNA, AKR7A2, AKT1S1, AKT3, AKTIP, ALAS1, ALCAM, ALDH18A1, ALDH2, ALDH4A1, ALDH6A1, ALDH9A1, ALG10, ALG11, ALG13,
ALG3, ALG8, ALKBH5, ALKBH6, ALMS1, ALOX5, ALPK1, ALPK2, ALS2, AMD1, AMDHD2, AMER1, AMMECR1, AMOT, AMOTL1, AMZ2, ANAPC13, ANAPC15, ANAPC16, ANAPC2, ANAPC4, ANAPC5, ANAPC7, ANGEL1, ANGEL2,
ANGPT2, ANK1, ANKFY1, ANKIB1, ANKLE2, ANKRD11, ANKRD13C, ANKRD16, ANKRD27, ANKRD28, ANKRD33B, ANKRD40, ANKRD49, ANKRD6, ANKRD60, ANKRD9, ANKZF1, ANO10, ANO6, ANOS1-2, ANP32A, ANP32E, ANPEP, ANTKMT, ANXA1,
ANXA4, ANXA5, ANXA6, ANXA7, AOAH, AOC1, AOPEP, AP1B1, AP1G2, AP1S1, AP1S2, AP2A1, AP2B1, AP2M1, AP3S2, AP4E1, AP4S1, AP5M1, AP5S1, APAF1, APCDD1L, APEH, APEX1, APEX2, APH1A,
APH1B, APLP2, APMAP, APOA4, APOBEC3B, APOD, APPBP2, AQP3, AQP5, ARAP1, ARAP2, ARF3, ARF5, ARFGEF1, ARFGEF2, ARFGEF3, ARFIP1, ARGLU1, ARHGAP12, ARHGAP17, ARHGAP21, ARHGAP24, ARHGAP25, ARHGAP27, ARHGAP30,
ARHGAP31, ARHGAP32, ARHGAP35, ARHGAP39, ARHGAP4, ARHGAP45, ARHGAP6, ARHGEF1, ARHGEF11, ARHGEF12, ARHGEF16, ARHGEF17, ARHGEF7, ARHGEF9, ARID1B, ARID3B, ARID4A, ARID4B, ARID5A, ARIH2, ARL15, ARL2, ARL2BP, ARL8B, ARMC1,
ARMC7, ARMCX2, ARMCX3, ARMH3, ARPC1A, ARPC3, ARPC5L, ARPIN, ARSB, ARSL, ASAH1, ASAP3, ASB1, ASB13, ASB3, ASB6, ASB7, ASCC1, ASCC3, ASF1B, ASH1L, ASH2L, ASIC1, ASPDH, ASPHD2,
ASPNAT, ASTE1, ASXL1, ATAD2, ATAD2B, ATE1, ATF2, ATF3, ATG13, ATG2A, ATG2B, ATG3, ATG4C, ATG5, ATG7, ATG9A, ATL2, ATN1, ATOSA, ATOSB, ATP10D, ATP11C, ATP13A3, ATP1A4, ATP1B3,
ATP2B3, ATP2B4, ATP2C1, ATP4B, ATP5F1A, ATP5F1E, ATP5MC3, ATP5MF, ATP5PB, ATP5PO, ATP6AP2, ATP6V0A2, ATP6V1B2, ATP6V1C1, ATP6V1E1, ATP6V1G2, ATP6V1H, ATP7A, ATP8B2, ATP8B4, ATP9A, ATP9B, ATPAF2, ATRAID, ATRN,
ATXN1L, ATXN2L, ATXN3, ATXN7L1, ATXN7L2, ATXN7L3, AUH, AUP1, AURKA, AVEN, AZI2, AZIN2, B3GALNT2, B4GALNT1, B4GALT3, B4GAT1, BABAM2, BACC1, BACH1, BAG3, BAG4, BAG5, BAIAP2, BAIAP2L2, BANP,
BASP1, BAZ1A, BBC3, BCAS4, BCAT1, BCKDK, BCL11A, BCL2L1, BCL2L13, BCL3, BCL7B, BCL9, BCLAF3, BCOR, BCORL1, BCR, BDP1, BECN1, BFAR, BHLHE41, BICD2, BICDL1, BICRAL, BID, BIN3,
BLOC1S1, BLOC1S2, BLTP1, BLTP3A, BLZF1, BMP2K, BMP4, BMP7, BMS1, BNIP2, BOC, BOD1L1, BPNT1, BPNT2, BRCA1, BRD10, BRD3, BRD7, BRI3BP, BRICD5, BRIX1, BRK1, BROX, BRPF1, BRPF3,
BSDC1, BTAF1, BTBD1, BTBD19, BTBD3, BTBD7, BTBD8, BTBD9, BTD, BTRC, BUD13, C11orf52, C12orf29, C12orf4, C14H12orf43, C15orf39, C15orf48, C16orf58, C18orf25, C1orf112, C1orf131, C1orf21, C1orf74, C1QL4, C1QTNF2,
C1QTNF6, C20orf27, C2CD2L, C2CD3, C2CD5, C2orf76, C2orf88, C4BPA, C5orf24, C5orf34, C5orf51, C6orf62, C6orf89, C7orf25, C8orf82, C9orf72, CA1, CA2, CA5B, CAB39, CAB39L, CABIN1, CABLES1, CACNG4, CACNG8,
CALCOCO1, CALCOCO2, CALCRL, CALD1, CALU, CAMK1D, CAMK2D, CAMK2G, CAMKK1, CAMSAP1, CAMTA2, CAND1, CAPG, CAPN15, CAPN5, CAPN7, CAPRIN1, CAPZA1, CAPZA2, CARD19, CARF, CARHSP1, CARM1, CASC3, CASD1,
CASK, CASP10, CASP3, CASP8, CASP9, CASZ1, CAVIN3, CBFA2T2, CBX4, CBX5, CBX8, CC2D1B, CCAR2, CCDC107, CCDC127, CCDC14, CCDC149, CCDC39, CCDC43, CCDC50, CCDC66, CCDC69, CCDC71, CCDC71L, CCDC82,
CCDC88C, CCDC90B, CCDC93, CCDC97, CCHCR1, CCL4, CCM2, CCNB1, CCNB2, CCNG1, CCNG2, CCNH, CCNK, CCNT1, CCR5, CCR9, CCSAP, CCSER2, CCT2, CCT3, CCT4, CCT5, CCT6A, CCT7, CCT8,
CD101, CD109, CD19, CD200R1, CD27, CD274, CD28, CD300LB, CD302, CD38, CD40, CD44, CD58, CD63, CD68, CD69, CD72, CD80, CD83, CD8B, CD9, CD99L2, CDAN1, CDC14A, CDC26,
CDC34, CDC42EP3, CDC5L, CDC7, CDCA7, CDCA7L, CDH22, CDH23, CDH24, CDIP1, CDK10, CDK12, CDK13, CDK14, CDK16, CDK18, CDK20, CDK5RAP2, CDK5RAP3, CDK6, CDK7, CDK8, CDKAL1, CDKL5, CDKN2A,
CDKN2AIP, CDKN2B, CDKN2C, CDS1, CDYL, CEBPA, CEBPG, CEBPZ, CELSR1, CENATAC, CENPA, CENPC, CENPI, CENPM, CENPP, CEP104, CEP164, CEP192, CEP20, CEP295, CEP350, CEP41, CEP43, CEP68, CEP85,
CEP85L, CEP95, CERS5, CETN2, CFP, CH25H, CHAC2, CHCHD2, CHCHD3, CHCHD5, CHD1, CHD4, CHD6, CHD7, CHGA, CHIC1, CHIC2, CHMP2A, CHMP2B, CHMP3, CHMP4A, CHMP4B, CHMP5, CHN2, CHORDC1,
CHPF2, CHPT1, CHST10, CHST12, CHST15, CHST2, CHST3, CHSY1, CHUK, CHURC1, CIAO1, CIAO2B, CIB1, CIITA, CINP, CISH, CITED1, CIZ1, CLASP2, CLCN3, CLDN3, CLDN4, CLDN5, CLEC16A, CLIC4,
CLIP2, CLK1, CLK2, CLK3, CLMB, CLN6, CLN8, CLNS1A, CLOCK, CLPB, CLPTM1, CLPTM1L, CLPX, CLSTN1, CLTC, CLUH, CMAH, CMAS, CMBL, CMKLR1, CMPK1, CMTM6, CMTM7, CMTR1, CNDP2,
CNN2, CNNM3, CNOT2, CNOT3, CNOT4, CNOT7, CNP, CNPPD1, CNPY3, CNRIP1, CNST, CNTF, CNTLN, COBLL1, COG1, COG2, COG4, COG5, COG6, COG7, COG8, COL11A2, COL18A1, COL22A1, COL2A1,
COL5A1, COL6A1, COL6A2, COMMD1, COMMD4, COMT, COP1, COPB2, COPG2, COPS2, COPS3, COPS4, COPS5, COPS7A, COPS8, COQ10B, COQ2, COQ4, COQ5, COQ6, COQ9, CORO1C, CORO6, COX10, COX15,
COX17, COX18, COX4I1, COX5B, COX6B1, COX7A2, CPD, CPEB2, CPEB3, CPEB4, CPLX1, CPNE3, CPPED1, CPSF4, CPT1B, CRACD, CRACR2A, CRADD, CRAMP1, CRB2, CRBN, CREB1, CREB3, CREB3L2, CREB5,
CREBZF, CREG1, CRELD2, CREM, CRHR1, CRIP3, CRISPLD2, CRTC2, CRTC3, CRYBB3, CRYBG1, CRYGN, CRYZL1, CSDC2, CSF1, CSGALNACT2, CSNK1G1, CSNK1G2, CSNK2A2, CSRNP1, CST3, CST7, CSTF2T, CSTF3, CTDP1,
CTDSP2, CTF1, CTIF, CTNS, CTPS2, CTSA, CTSO, CUL2, CUL4B, CUL7, CUTA, CUX1, CUX2, CWC22, CWC25, CWF19L1, CWF19L2, CX3CR1, CXCL16, CXCR4, CXorf21, CXorf38, CXXC1, CYBC1, CYC1,
CYGB, CYP21A1, CYP2A19, CYP2D6, CYP2U1, CYP3A22, CYP4F52, CYP4V2, CYTH2, DAAM1, DAAM2, DACT2, DAD1, DAG1, DAGLA, DALRD3, DAPL1, DAZAP1, DBNL, DBP, DBT, DCAF1, DCAF11, DCAF12, DCAF17,
DCAF6, DCAF8, DCAKD, DCHS1, DCP1B, DCPS, DCT, DCTD, DCTN1, DCTN5, DCUN1D3, DCUN1D5, DDAH1, DDHD1, DDHD2, DDR1, DDX1, DDX10, DDX18, DDX21, DDX28, DDX3X, DDX42, DDX50, DDX52,
DDX54, DDX55, DDX60, DEDD2, DEF6, DEF8, DEK, DELE1, DENND10, DENND1A, DENND4B, DENND4C, DENND6A, DEPDC5, DERL1, DERL3, DESI2, DET1, DGCR8, DGKD, DGKE, DGKH, DGKQ, DHDDS, DHFR,
DHRS3, DHX15, DHX16, DHX30, DHX32, DHX34, DHX35, DHX37, DHX58, DHX8, DIABLO, DICER1, DIP2B, DIP2C, DIPK1A, DIS3L2, DLAT, DLG1, DLG5, DLK2, DLL1, DLST, DMAP1, DMTF1, DNAJA1,
DNAJA2, DNAJA3, DNAJB11, DNAJB12, DNAJB2, DNAJB3, DNAJC1, DNAJC10, DNAJC13, DNAJC14, DNAJC3, DNAJC7, DNAJC8, DNHD1, DNM3, DNMBP, DNMT3B, DNTTIP2, DOC2A, DOCK11, DOCK5, DOCK9, DOK1, DOK2, DOK5,
DONSON, DOP1A, DPCD, DPEP1, DPF2, DPM2, DPP4, DPP6, DPP7, DPP8, DPP9, DPYD, DPYSL2, DR1, DRAM2, DRAXIN, DTD1, DTNA, DTNBP1, DTX3, DTX3L, DUSP11, DUSP12, DUSP16, DUSP18,
DUSP28, DXO, DYNC1LI1, DYNC1LI2, DYNLL1, DYRK1B, DYRK2, DYRK3, E2F3, EAF2, EAPP, EBAG9, EBF3, EBNA1BP2, ECE1, ECH1, ECI2, ECPAS, EDC3, EDC4, EDDM3B, EDEM3, EDF1, EDRF1, EEF1AKMT3,
EEF1D, EEF2, EEFSEC, EFCAB14, EFL1, EFR3A, EFTUD2, EGFL8, EGLN1, EGLN2, EGLN3, EHD1, EHD4, EHMT2, EI24, EIF1, EIF1AY, EIF1B, EIF2AK1, EIF2AK3, EIF2B1, EIF2B2, EIF2B5, EIF2S1, EIF3A,
EIF3D, EIF3E, EIF3I, EIF3J, EIF4A2, EIF4A3, EIF4E, EIF4E3, EIF4ENIF1, EIF4G1, EIF5B, ELF2, ELL, ELN, ELOA, ELOB, ELOVL1, ELP1, ELP2, ELP3, EMC1, EMC3, EMC4, EMC8, EMG1,
EMILIN2, EML4, EN2, ENDOD1, ENG, ENOPH1, ENPP1, ENPP4, ENSA, ENTPD6, ENTPD7, ENTREP1, EOGT, EP400, EPAS1, EPB41L1, EPB41L2, EPB42, EPC2, EPG5, EPRS1, ERAL1, ERC1, ERFE, ERGIC1,
ERGIC2, ERGIC3, ERI3, ERLEC1, ERLIN2, ERMP1, ERN1, ERO1A, ERP27, ERP29, ESCO1, ESF1, ESS2, ESYT2, ETHE1, ETS2, ETV3, EVL, EXD2, EXD3, EXO5, EXOC5, EXOC6, EXOC7, EXOSC4,
EXOSC6, EXOSC8, EXOSC9, EXT1, EXTL3, EZH1, EZR, F10, F12, F1RIK6_PIG, F1RJS7_PIG, F1RN91_PIG, F1RNZ2_PIG, F1RW79_PIG, F1RXG7_PIG, F1S0K0_PIG, F1S4M2_PIG, F1S6S2_PIG, F1SCQ0_PIG, F1STV2_PIG, F8, F8A1, FADS6, FAF1, FAH,
FAIM2, FAM117B, FAM120A, FAM120B, FAM120C, FAM135A, FAM13A, FAM171B, FAM193A, FAM199X, FAM204A, FAM20B, FAM217B, FAM222B, FAM3C, FAM43A, FAM76A, FAM76B, FAM89A, FAM8A1, FANK1, FAR1, FAR2, FARSB, FAS,
FASLG, FASTKD4, FAXC, FBH1, FBP1, FBXL18, FBXL19, FBXL3, FBXL4, FBXO11, FBXO17, FBXO28, FBXO30, FBXO32, FBXO39, FBXO42, FBXO48, FBXO7, FBXO8, FBXO9, FBXW11, FBXW4, FBXW5, FCF1, FCHO2,
FCRLA, FCSK, FDFT1, FECH, FES, FGD1, FGD4, FGFR1OP2, FGFR2, FGFR3, FGL2, FH, FHIP1B, FHL2, FHL3, FICD, FIP1L1, FKBP15, FKBP1B, FKBP5, FLNB, FLOT2, FLT1, FLVCR1, FMNL2,
FMR1, FN1, FNDC3A, FOXE3, FOXJ1, FOXN4, FOXO4, FOXP3, FOXP4, FOXQ1, FPGS, FRAS1, FRMD4A, FRMD6, FRRS1, FTSJ1, FUCA1, FUNDC1, FUNDC2, FUOM, FURIN, FUS, FUT8, FXR1, FXYD3,
FXYD6, FYRD1, FYTTD1, FZD4, FZD5, G6PC3, GAA, GAB1, GAB3, GADD45B, GAK, GAL3ST1, GALK1, GALK2, GALNS, GALNT1, GALNT2, GALNT7, GALR3, GALT, GAMT, GAN, GANC, GAP43, GAPT,
GAPVD1, GAREM1, GARIN5A, GARRE1, GART, GAS7, GATC, GBA2, GBF1, GBP2, GCN1, GCNT1, GDAP2, GDF11, GEMIN5, GFI1B, GFPT1, GFRA1, GFUS, GGA1, GGA2, GGA3, GGCX, GGNBP2, GGPS1,
GGT1, GGT7, GGTA1, GHITM, GHRHR, GID8, GIGYF1, GIGYF2, GIMAP6, GIMAP8, GINM1, GIT1, GK, GK5, GLB1L, GLCCI1, GLCE, GLIPR2, GLIS2, GLIS3, GLMP, GLRX5, GLS, GLT8D1, GLUD1,
GLYCTK, GM2A, GMCL1, GMDS, GMFG, GMPPA, GMPR, GMPR2, GNA12, GNAZ, GNB2, GNL2, GNL3L, GNPTAB, GNPTG, GOLGA1, GOLGA3, GOLGA4, GOLIM4, GOLM1, GOLM2, GOLPH3L, GON4L, GORASP1, GORASP2,
GPAA1, GPATCH2, GPATCH2L, GPD2, GPM6B, GPR107, GPR132, GPR137B, GPR15, GPR155, GPR180, GPR52, GPR55, GPRIN1, GPS2, GPX4, GRAMD1B, GRAMD4, GRIA3, GRIFIN, GRIN2C, GRIPAP1, GRK3, GRK5, GRSF1,
GSE1, GSG1L, GSKIP, GSPT1, GSR, GSTA4, GTF2A1, GTF2B, GTF2E2, GTF2I, GTF2IRD1, GTF3C1, GTF3C4, GTF3C5, GTPBP1, GTPBP2, GTPBP4, GUCA2B, GUCD1, GUSB, GYG1, GYPC, GZMB, GZMK, H2AC12,
H2AC20, H2AW, H2AZ1, HACD3, HACD4, HACE1, HADH, HADHA, HADHB, HAMP, HAND2, HAUS6, HBS1L, HBZ, HCCS, HCFC1R1, HCFC2, HCN3, HDAC2, HDAC4, HDAC5, HDAC6, HDAC7, HDDC3, HDGF,
HDGFL3, HDHD2, HEATR1, HEATR5A, HEATR5B, HEBP1, HECA, HECTD1, HECTD2, HECTD3, HECTD4, HELB, HELLS, HEMK1, HERC1, HERC2, HERC4, HERC5, HES7, HEXA, HEXD, HEXIM1, HEXIM2, HGSNAT, HHAT,
HIC2, HIF1AN, HIGD2A, HINT1, HIP1R, HIPK4, HIVEP1, HIVEP2, HK1, HLA-DOB, HLCS, HLTF, HM13, HMBS, HMCES, HMG20A, HMGB1, HMGB2, HMGCS1, HMGXB3, HMGXB4, HMOX1, HMOX2, HNF4A, HNMT,
HNRNPA2B1, HNRNPAB, HNRNPC, HNRNPD, HNRNPDL, HNRNPH3, HOPX, HP, HP1BP3, HPS1, HPS3, HRH4, HS1BP3, HS2ST1, HS6ST1, HS6ST2, HSD17B10, HSD17B12, HSD17B4, HSF1, HSF4, HSP90AA1, HSPA13, HSPB6, HSPBAP1,
HSPD1, HSPE1, HSPH1, HTR7, HTRA1, HTT, HUS1, HYCC1, HYCC2, HYI, HYOU1, I3L7K4_PIG, I3LFU3_PIG, I3LKY7_PIG, I3LND9_PIG, IAH1, IARS1, IARS2, IBTK, ICAM3, ICE1, ICE2, ICMT, IDE, IDH3A,
IDH3B, IFFO1, IFI35, IFNAR2, IFT172, IFT46, IFT52, IGF1, IGF1R, IGF2BP2, IGF2BP3, IGSF3, IGSF6, IKBKB, IKBKE, IKBKG, IKZF4, IKZF5, IL13RA1, IL17B, IL17D, IL17F, IL18R1, IL1A, IL1B,
IL33R, IL6ST, IL7R, ILDR1, ILK, ILKAP, IMMT, IMP4, INF2, ING3, ING4, INHA, INIP, INO80, INPP4B, INPP5A, INPP5F, INPPL1, INSIG1, INTS1, INTS14, INTS3, INTS4, INTS6, INTS6L,
INTS7, INTS8, INTS9, INVS, IP6K1, IPO11, IPO13, IPO5, IPO9, IQCE, IRAG1, IRAG2, IRAK2, IRAK4, IREB2, IRF1, IRF3, IRF5, IRS1, ISG12(A), ISG20L2, IST1, ITGA1, ITGA10, ITGA2,
ITGA2B, ITGA3, ITGA5, ITGAM, ITGB1, ITGB1BP1, ITGB5, ITGB7, ITPA, ITPK1, ITPKC, ITPR3, ITSN1, IVD, JAK2, JAML, JARID2, JAZF1, JMJD6, JMJD8, JPH4, JPT1, JPT2, JUNB, JUP,
K7GKB8_PIG, K7GRN6_PIG, K7GSB8_PIG, KALRN, KANK4, KANSL2, KANSL3, KAT14, KAT2A, KAT6B, KAT8, KATNA1, KATNAL1, KATNIP, KBTBD7, KBTBD8, KCNC2, KCNC3, KCNE5, KCNIP2, KCNJ15, KCNMB1, KCNN3, KCNN4, KCNQ4,
KCNQ5, KCP, KCTD1, KCTD10, KCTD13, KCTD2, KCTD20, KCTD5, KDELR1, KDM1A, KDM1B, KDM3A, KDM4A, KDM4C, KDM5B, KDM5C, KDM6B, KDM7A, KDM8, KDR, KHNYN, KIAA0513, KIAA0930, KIAA1549, KIAA1671,
KIAA2013, KIDINS220, KIF11, KIF13B, KIF16B, KIF1B, KIF3C, KIF5B, KIF7, KIFBP, KIRREL1, KIT, KIZ, KLF5, KLF7, KLF8, KLHDC10, KLHDC2, KLHDC3, KLHDC7B, KLHL18, KLHL2, KLHL22, KLHL24, KLHL42,
KLHL5, KLRG1, KMT2B, KMT2D, KPNA3, KPNB1, KPTN, KRAS, KREMEN1, KSR1, KTI12, KYAT3, KYNU, L3MBTL2, L3MBTL3, LAMP1, LAMTOR1, LAMTOR3, LAMTOR4, LAPTM5, LARP4, LARP4B, LAS1L, LATS1, LAX1,
LCAT, LCK, LCOR, LDAH, LDB1, LDLRAD4, LEMD2, LEMD3, LEO1, LFNG, LGALS1, LGALS3, LGALS7, LHB-2, LHFPL4, LHPP, LIG3, LIMK1, LIMK2, LIMS1, LIN37, LIN52, LIN54, LIN7C, LIPA,
LIPE, LITAF, LMAN1, LMBR1, LMBR1L, LMBRD2, LMF1, LMNB2, LMO4-2, LMTK2, LNPEP, LOC100152536, LOC100152566, LOC100152824, LOC100153205, LOC100153598, LOC100154128, LOC100154179, LOC100155572, LOC100156062, LOC100156664, LOC100157987, LOC100158069, LOC100302368, LOC100512195,
LOC100512873, LOC100513346, LOC100513863, LOC100515534, LOC100515643, LOC100515837, LOC100516039, LOC100517285, LOC100519473, LOC100521688, LOC100521877, LOC100522225, LOC100522401, LOC100522569, LOC100523244, LOC100523310, LOC100524144, LOC100524431, LOC100525318, LOC100525350, LOC100620339, LOC100620521, LOC100622590, LOC100622780, LOC100624086,
LOC100624152, LOC100624226, LOC100624329, LOC100625810, LOC100627167, LOC100736566, LOC100738642, LOC102158693, LOC102159861, LOC102162486, LOC102164547, LOC102165849, LOC102166678, LOC106504189, LOC106506400, LOC110257159, LOC110258087, LOC110258323, LOC110258620, LOC641352, LONP2, LONRF1, LONRF3, LPAR1, LPCAT1,
LPCAT2, LPGAT1, LPIN1, LPIN3, LPP, LRBA, LRCH3, LRIG1, LRIG2, LRPAP1, LRPPRC, LRR1, LRRC20, LRRC27, LRRC28, LRRC3C, LRRC40, LRRC41, LRRC45, LRRC47, LRRC58, LRRC8A, LRRC8B, LRRC8C, LRRFIP1,
LRRIQ4, LRRK1, LRRN4, LRTM2, LRWD1, LSG1, LSM1, LSM14A, LSM2, LSM6, LSMEM2, LTA, LTA4H, LTB4R, LTN1, LUC7L, LUC7L3, LUZP1, LXN, LY75, LY96, LYZ, LYZL6, LZIC, LZTR1,
LZTS1, LZTS2, M6PR, MAD2L1BP, MAD2L2, MADCAM1, MADD, MAGED1, MAGI3, MAGT1, MAK16, MAML2, MAML3, MAMLD1, MAN1A1, MAN1A2, MAN1C1, MAN2A2, MANBA, MANBAL, MANEA, MAOA, MAP1LC3B, MAP2K4, MAP3K12,
MAP3K14, MAP3K2, MAP3K7, MAP3K8, MAP3K9, MAP4K1, MAP4K4, MAP7D1, MAPDA, MAPK4, MAPK6, MAPK8, MAPKAPK2, MAPKAPK3, MAPKAPK5, MAPKBP1, MARCHF5, MARCHF6, MARCKS, MASTL, MAT2B, MAU2, MAVS, MBD6, MBIP,
MBNL2, MBNL3, MBOAT2, MBOAT7, MBP, MBTD1, MBTPS1, MBTPS2, MCAT, MCCC2, MCFD2, MCM3AP, MCM4, MCM8, MCMBP, MCOLN2, MCRS1, MCTP2, MCU, MCUR1, MDC1, MDM2, MDM4, MDN1, ME2,
ME3, MEA1, MECP2, MED1, MED10, MED12L, MED14, MED17, MED23, MED24, MED25, MED27, MED8, MED9, MEGF6, MEGF8, MEMO1, MEPCE, MESD, MESP2, METAP1, METAP2, METTL16, METTL25, METTL25B,
METTL3, METTL9, MEX3A, MFAP3, MFN2, MFNG, MFSD11, MFSD8, MGAT4A, MGAT5, MGLL, MGMT, MGRN1, MIA3, MICAL1, MICAL2, MICAL3, MICALL1, MICU1, MID1, MID1IP1, MIDEAS, MIEF1, MIER1, MIER3,
MIF, MIF4GD, MIIP, MIMS2, MINDY1, MINK1, MINPP1, MIOS, MIR105-1, MIR1224, MIR124A-2, MIR130B, MIR133B, MIR1343, MIR149, MIR15A, MIR181A-1, MIR181B-2, MIR182, MIR185, MIR192, MIR195, MIR210, MIR212, MIR23A,
MIR27A, MIR29C, MIR320, MIR324, MIR326, MIR338, MIR342, MIR370, MIR383, MIR503, MIR505, MIR574, MIR874, MIR935, MIR98, MIS18BP1, MITF, MKKS, MKNK1, MKRN1, MKRN2, MLH1, MLLT11, MLLT3, MLST8,
MMD, MMP1, MMP9, MMS19, MMS22L, MNAT1, MOB1B, MON1A, MON1B, MON2, MORC2, MORC3, MORF4L2, MORN4, MOSPD1, MOSPD2, MOSPD3, MPC2, MPDU1, MPHOSPH8, MPHOSPH9, MPP7, MPPE1, MPPED2, MREG,
MRM1, MROH1, MRPL10, MRPL17, MRPL18, MRPL3, MRPL38, MRPL39, MRPL43, MRPL47, MRPL48, MRPL49, MRPL52, MRPL53, MRPS10, MRPS15, MRPS18A, MRPS2, MRPS21, MRPS22, MRPS24, MRPS26, MRRF, MRTFA, MRTFB,
MSH4, MSI2, MSL1, MSL2, MSMO1, MSRB1, MST1R, MTA3, MTCH1, MTCL2, MTCP1, MTERF3, MTF1, MTF2, MTFR1L, MTHFD1, MTHFD2L, MTHFR, MTHFSD, MTIF2, MTM1, MTMR1, MTMR10, MTMR14, MTMR2,
MTMR3, MTMR7, MTMR9, MTO1, MTOR, MTPAP, MTR, MTREX, MTRR, MTSS2, MVP, MXD4, MYBBP1A, MYBL1, MYBL2, MYBPH, MYC, MYCBP2, MYLIP, MYNN, MYO1E, MYO5A, MYO9A, MYOF, MYSM1,
N4BP1, N4BP2, NAA10, NAA15, NAA16, NAA25, NAA30, NAA35, NAA38, NAA50, NAAA, NAB2, NABP2, NACC1, NAGA, NAMPT, NAP1L1, NAPA, NAPG, NARS1, NASP, NAXE, NBEAL1, NBL1, NBN,
NCALD, NCAM1, NCAPD2, NCAPD3, NCAPG2, NCBP1, NCBP2, NCBP3, NCEH1, NCF2, NCF4, NCK1, NCKAP1, NCKAP5L, NCL, NCOA5, NCOA7, NCOR2, NCS1, NDEL1, NDFIP1, NDFIP2, NDOR1, NDST2, NDUFA12,
NDUFA3, NDUFA9, NDUFAB1, NDUFB2, NDUFS2, NDUFS4, NDUFS7, NDUFV2, NDUFV3, NECAP2, NEDD1, NEDD4, NEDD4L, NEDD9, NEIL1, NEK7, NEK9, NELFA, NELFE, NEMF, NEMP2, NES, NF1, NFASC, NFATC2IP,
NFE2, NFIL3, NFKB1, NFKBIA, NFKBIE, NFKBIL1, NFKBIZ, NFS1, NFX1, NFYB, NFYC, NGEF, NGLY1, NHEJ1, NHERF2, NHLRC2, NHS, NHSL2, NID1, NIF3L1, NIFK, NIN, NIPAL1, NIPAL3, NIPAL4,
NIPBL, NIPSNAP1, NIPSNAP3A, NIT1, NKAP, NKAPD1, NKD1, NKRF, NKX3-1, NLK, NLRC3, NLRP12, NLRP3, NLRP7, NMD3, NME1, NME4, NME6, NMNAT2, NMUR1, NNT, NOC3L, NOL12, NOL3, NOL6,
NOM1, NONO, NOP10, NOP53, NOP58, NOS2, NOTCH4, NOVA2, NPC1, NPC2, NPEPL1, NPEPPS, NPFF, NPL, NPPC, NPR1, NPRL3, NPTN, NPW, NR1D1, NR1D2, NR1H2, NR1I2, NR2C1, NR2E1,
NR3C1, NR4A3, NRARP, NRBF2, NRBP1, NRDC, NREP, NRF1, NRM, NRP1, NRSN2, NSD1, NSD2, NSDHL, NSF, NSFL1C, NSL1, NSMAF, NSUN2, NSUN4, NT5C, NT5DC1, NT5DC2, NTN1, NTN5,
NUAK2, NUBP1, NUCB1, NUDCD1, NUDT21, NUDT7, NUMA1, NUP107, NUP133, NUP155, NUP188, NUP205, NUP214, NUP50, NUP54, NUP62, NUP85, NUP98, NUS1, NUTF2, NXN, NXPE3, NXT2, OAF, OBI1,
OBSL1, OFD1, OGDH, OGFOD1, OGFOD2, OGFRL1, OGG1, OIP5, OLFM1, OPA1, OPTN, ORAI1, ORAI2, ORAI3, ORC3, ORC4, ORMDL2, ORMDL3, OSBPL3, OSBPL7, OSTC, OSTF1, OSTM1, OTUD4, OTULIN,
OTULINL, OXR1, OXSR1, P2RX7, P2RY1, P2RY10, P2RY12, P2RY14, P4HA1, P4HA3, PA2G4, PABIR2, PABPC1L, PABPC4, PABPN1L, PACC1, PACS1, PACSIN1, PACSIN2, PADI4, PAF1, PAFAH1B1, PAFAH1B2, PAFAH1B3, PAFAH2,
PAK1, PALS2, PAN2, PANK2, PANK3, PANK4, PAPOLG, PAPPA, PAQR3, PARG, PARK7, PARL, PARN, PARP1, PARP16, PARP2, PARP3, PARP4, PARVG, PATZ1, PAX2, PAXBP1, PBX1, PBXIP1, PCBP4,
PCCB, PCED1B, PCF11, PCGF2, PCGF5, PCID2, PCIF1, PCK1, PCLAF, PCNA, PCNX1, PCNX4, PCOLCE, PCSK1N, PCSK5, PCSK7, PCYOX1, PCYT1A, PDAP1, PDCD11, PDCD4, PDCD5, PDCD7, PDCL, PDCL3,
PDE12, PDE1B, PDE3A, PDE6D, PDE7A, PDE8A, PDE9A, PDGFC, PDIA4, PDIA6, PDK1, PDLIM2, PDLIM5, PDP1, PDPK1, PDPR, PDS5B, PDSS1, PDSS2, PDXK, PDZD8, PEA15, PEAK1, PEBP1, PECAM1,
PECR, PEDS1, PEF1, PEG3, PELI2, PELO, PEMT, PEPD, PES1, PEX1, PEX19, PEX5, PEX6, PFAS, PFKFB2, PFKFB3, PFKFB4, PFKL, PFN2, PGAM5, PGAP1, PGAP3, PGAP6, PGLYRP1, PGM1,
PGM2, PGM2L1, PGP, PGS1, PHACTR2, PHACTR3, PHB1, PHB2, PHC1, PHC3, PHETA1, PHETA2, PHEX, PHF1, PHF12, PHF19, PHF2, PHF23, PHF8, PHKA1, PHRF1, PHTF2, PI4K2A, PI4KB, PIAS3,
PIAS4, PIGA, PIGB, PIGC, PIGN, PIGO, PIGP, PIGT, PIGU, PIGV, PIH1D1, PIK3C2A, PIK3IP1, PIKFYVE, PILRA, PIM2, PINX1, PIP4K2B, PIP4P1, PIP5KL1, PIR, PISD, PITPNA, PITPNB, PITPNM2,
PITPNM3, PITRM1, PJA2, PKN2, PLA2G2C, PLA2G3, PLAGL1, PLAUR, PLBD2, PLCB2, PLCG1, PLCG2, PLD4, PLEC, PLEK, PLEKHA1, PLEKHA2, PLEKHA3, PLEKHA8, PLEKHB2, PLEKHF1, PLEKHG2, PLEKHG3, PLEKHH1, PLEKHM1

Identifier: BTO:0000089
Parent terms: part of hematopoietic system
